Organism: Homo sapiens
Source: ChEA3 tissue library, colon
Content: genes co-expressed with the factor in samples of this tissue

Co-expressed genes (300):
SLC35E3, RP11-307A17.2, MYLK3, ZNF26, RPS6KA5, SAG, ZNF506, CA5A, ZBTB8B, WDR31, ZBTB8A, TMEM192, GABPB2, ZNF665, CRX, ZNF347, ZNF850, TRIM72, SHISA9, ZNF383, LRRC57, HELB, FAM221A, ZNF554, PGBD4,
TSPAN10, CFAP97D1, MTO1, METTL21A, GRAMD4P3, ZNF382, KCNJ6, ZNF426, CTD-2521M24.4, AC110926.4, C5AR2, ZNF713, YIPF4, CCDC122, CFAP74, NPFFR1, WDPCP, ATXN3, FAM228B, ZNF726, RP11-570L14.1, ADAMTSL3, C15orf40, ZNF527, HNRNPA1P54,
TMEM212, ZNF445, SLC36A2, C2orf81, TAF8, ZNF8, USP8, ASB3, CTC-539A10.7, AS3MT, SSTR2, AGO3, ZNF70, CNKSR3, AL354828.1, MORN3, XPNPEP3, TRIM73, NEDD4, HNRNPA1P40, CEACAM22P, KIAA1328, RP11-586D19.1, WTIP, ZSCAN30,
TTC7B, CYP4F8, GEMIN6, RP11-124D2.7, CYP3A43, P2RX5-TAX1BP3, CCDC125, NANOG, AP1M1, RP11-153I24.5, KYNU, ZNF766, CLN5, ZNF891, TMEM45A, FTO, MCF2L2, INTU, MLANA, CACNA1A, ASTN2, RP11-624J6.2, MAB21L3, FRRS1L, RP11-77H9.1,
RNF115, ORAI2, ZNF431, RIMS2, OPA3, SVOP, IGHVII-30-43, ARL10, TCF23, SLC27A5, KCNB1, NKAP, FUT8, CIMIP5, FAM153CP, DNAAF1, STAC2, LYRM4, ZNF791, ZNF101, CACNG8, RIPPLY3, AC111200.2, RP4-701O16.5, KLRD1,
PCDHGA6, HTN1, ODF2L, LRCH3, AC073065.3, RBM22P2, RILPL1, ZNF66, HTN3, CYB5R5, ZNF562, XKR4, SCAND2P, CHST12, ZNF843, AC005176.2, CSPG4P12, OLA1P3, PKD1L2, SCD5, MORC4, ZNF556, KCNG4, LAMB4, RP11-536C10.3,
DENND2C, TRMT9B, SLC26A8, ZNF765, FLG2, KIF6, YWHAQP5, ACBD7, KIR3DX1, ADGRD2, FAM227A, GOLGA6L22, FRK, FAM241A, CYP1A2, NME7, MPV17L, RP11-169L17.3, TERB1, KCNA7, RP5-1000K24.2, SLC4A8, RILPL2, DNAL1, CFAP251,
RPAP2, TMEM116, ZBTB25, CYSLTR1, ADAM32, ATP6V0A2, RAD51D, MIPOL1, MTRFR, GALR1, PCDHA9, ZNF419, ZNF716, NIFKP4, IRGQ, TMEM78, GFOD2, LIN28A, RHD, ZNF774, HINFP, C12orf76, AACS, MAS1, ZNF490,
CCDC144A, CFAP54, PCDH11Y, GTF2IRD2, DMC1, TRUB2, PCDHA4, ZNF667, LDHAL6CP, RNF222, HEMK1, KPNA5, AP4S1, SFXN2, AC017081.1, AC017081.3, FBXO48, E2F3P2, CCDC90B, ZNF788P, SLC19A4P, RP11-15G8.1, STK33, CA5B, CCNB3P1,
RP11-231P20.2, ORC4, PLA2G2C, ZFP14, HAP1, ZNF677, ABCA13, SEC14L6, AC109486.1, RP11-331G2.6, KIAA2012, CA14, PPIAL4G, PSMD9, TRIM41, PLEKHD1, TOGARAM2, BNIP3P37, TNFRSF9, BORCS8, CFAP107, SV2B, C8orf34, CATSPERG, RP11-566K19.12,
ST3GAL2, PRSS27, CHRNB4, AC004813.1, CTC-281F24.3, ODAPH, SFT2D2, CFLAR, ZNF99, SRD5A1, SLC4A5, CCL16, GTF2IP11, C2orf92, ZKSCAN3, VWA5B1, CDHR4, ZNF670-ZNF695, ZDHHC15, CNR2, SOD2, AP006285.1, AP006285.2, OR7D2, FGF13,
AL023806.1, RP1-34L19.1, DAND5, HYPK, SLC36A3, LCLAT1, ZNF283, SCAI, OLAH, PXMP4, TCTN1, PRND, CFAP221, FAM74A4, IDO2, RP11-58E21.1, PARP15, EYS, AC105339.1, TPTE2P2, SLC7A14, PCSK5, RP11-74M13.4, CA6, BEND2

Transcription factor: ZNF793 (zinc finger protein 793)
